Organism: Mus musculus
Source: Alliance of Genome Resources disease annotations
Evidence codes: IEA electronic annotation

Associated genes (1):
- Glb1 (galactosidase, beta 1): implicated via orthology, IEA based on GLB1 (Hsa)

Disease: mucopolysaccharidosis type IVB
A mucopolysaccharidosis IV characterized by skeletal dysplasia, corneal clouding, and increased urinary keratan sulfate excretion that has material basis in homozygous or compound heterozygous mutation in the GLB1 gene on chromosome 3p22.3.
Identifier: DOID:0111392
Synonyms: beta-D-galactosidase deficiency; Morquio's disease Type B; Morquio disease B; Morquio disease type B; Morquio syndrome B; Morquio Syndrome, Type B
Parent terms: is a autosomal recessive disease; is a mucopolysaccharidosis IV
